# decreased lung weight

Organism: Mus musculus
Source: Mouse Genome Informatics, Mammalian Phenotype annotations of single-gene genotypes

reduced average weight of the lung

Genes whose perturbation gives this phenotype (23):
- Adra2b (adrenergic receptor, alpha 2b): Adra2b<tm1Gsb>/Adra2b<tm1Gsb> PMID:20729197
- Atr (ataxia telangiectasia and Rad3 related): Atr<tm1Ofc>/Atr<tm1Ofc> PMID:19620979
- Bmal1 (basic helix-loop-helix ARNT like 1): Bmal1<tm1Bra>/Bmal1<tm1Bra> PMID:16847346
- Ccn2 (cellular communication network factor 2): Ccn2<tm1Kml>/Ccn2<tm1Kml> PMID:18213577
- Dedd (death effector domain-containing): Dedd<tm1Tmiy>/Dedd<tm1Tmiy> PMID:17283331
- Dhcr7 (7-dehydrocholesterol reductase): Dhcr7<tm1Gst>/Dhcr7<tm1Gst> PMID:15005800
- Dlg1 (discs large MAGUK scaffold protein 1): Dlg1<tm1Taki>/Dlg1<tm1Taki> PMID:17435047
- Esr1 (estrogen receptor 1 (alpha)): Esr1<tm1Ksk>/Esr1<tm1Ksk> PMID:10805804
- Fen1 (flap structure specific endonuclease 1): Fen1<tm1Bhsh>/Fen1<tm1Bhsh> PMID:17283043
- Fgf9 (fibroblast growth factor 9): Fgf9<tm1Dor>/Fgf9<tm1Dor> PMID:11493531
- Gli2 (GLI-Kruppel family member GLI2): Gli2<tm1Alj>/Gli2<tm1Alj> PMID:9731531
- Gli3 (GLI-Kruppel family member GLI3): Gli3<Xt-J>/Gli3<Xt-J> PMID:9268579
- Hpcal4 (hippocalcin-like 4): Hpcal4<tm1.1(KOMP)Vlcg>/Hpcal4<tm1.1(KOMP)Vlcg>
- Kcnq1ot1 (KCNQ1 overlapping transcript 1): Kcnq1ot1<tm1.1Mjh>/Kcnq1ot1<+> PMID:12410230
- Lox (lysyl oxidase): Lox<tm1Soin>/Lox<tm1Soin> PMID:16192629
- Mapk6 (mitogen-activated protein kinase 6): Mapk6<tm1Melo>/Mapk6<tm1Melo> PMID:19805361
- Nkx2-1 (NK2 homeobox 1): Nkx2-1<tm1Shk>/Nkx2-1<tm1Shk> PMID:10208743
- Por (cytochrome p450 oxidoreductase): Por<tm3Ding>/Por<tm3Ding> PMID:20375200
- Snx5 (sorting nexin 5): Snx5<Gt(XA155)Byg>/Snx5<Gt(XA155)Byg> PMID:23526992
- Stk40 (serine/threonine kinase 40): Stk40<tm1Nju>/Stk40<tm1Nju> PMID:23293024
- Thoc2 (THO complex 2): Thoc2<em1Gecz>/Y PMID:38331934
- Tlr2 (toll-like receptor 2): Tlr2<tm1Aki>/Tlr2<tm1Aki> PMID:14656915
- Zfp521 (zinc finger protein 521): Zfp521<tm1Nohk>/Zfp521<tm1Nohk> PMID:24676388

Identifier: MP:0005631
Synonyms: reduced lung weight
Parent terms: is a small lung; is a abnormal lung weight
